amino acid metabolic process
Pseudomonas aeruginosa PAO1, Gene Ontology annotations

The chemical reactions and pathways involving amino acids, carboxylic acids containing one or more amino groups.

Identifier: GO:0006520
Synonyms: cellular amino acid metabolic process; cellular amino acid metabolism
Parent terms: is a primary metabolic process
Child terms with annotated genes: arginine metabolic process (32); aspartate metabolic process (4); glutamate metabolic process (5); amino acid biosynthetic process (137); amino acid catabolic process (90); aromatic amino acid metabolic process (59); branched-chain amino acid metabolic process (33); amino acid activation (34); proteinogenic amino acid metabolic process (204); non-proteinogenic amino acid metabolic process (38)
Aspect: biological process
Evidence codes: IEA electronic annotation

Genes annotated directly: involved in, IEA (26):
ansA, ansB, arcB, argF, aruC, aruH, asd, dsdA, eutB, gdhA, hom, ilvA1, ilvA2, ldcA, ldh, ltaE, metY, PA0851, PA0902, PA1346, PA3139, PA4025, PA4722, phhC, pyrB,
thrC

Further genes annotated to more specific terms (254):
alaS, alr, ambB, arcA, arcC, arcD, argA, argB, argC, argE, argG, argH, argJ, argS, aroB, aroC, aruB, aruD, aruE, aruF, aruG, aruI, aruS, aspA, aspS,
bkdA1, bkdA2, carA, carB, catB, cysB, cysE, cysH, cysK, cysM, cysS, dadA, dadX, dapA, dapB, dapE, dapF, dauA, dauB, davD, fahA, gabP, gatB, gatC, gbuA,
gcl, gcvH1, gcvH2, gcvP1, gcvP2, gcvT, gcvT2, gdhB, glnA, glnS, gltB, gltX, glyA1, glyA2, glyA3, glyQ, glyS, gpuA, hisA, hisB, hisC1, hisC2, hisD, hisE, hisF1,
hisF2, hisG, hisH1, hisH2, hisI, hisS, hmgA, hpd, hutG, hutH, hutI, hutU, ileS, ilvC, ilvD, ilvE, ilvH, ilvI, kynA, kynB, kynU, leuA, leuB, leuC, leuD,
leuS, liuA, liuB, liuC, liuD, liuE, lysA, lysC, lysS, maiA, metE, metF, metG, metH, metXS, metZ, mmsA, mmsB, mtnC, nadA, nadB, oruR, PA0130, PA0131, PA0132,
PA0266, PA0317, PA0335, PA0399, PA0400, PA0467, PA0473, PA0530, PA0531, PA0656, PA0743, PA0744, PA0747, PA0846, PA1061, PA1089, PA1195, PA1214, PA1217, PA1221, PA1252, PA1253, PA1254, PA1259, PA1266,
PA1267, PA1307, PA1417, PA1566, PA1638, PA1683, PA1684, PA1729, PA1742, PA1750, PA2035, PA2040, PA2084, PA2104, PA2106, PA2355, PA2449, PA2473, PA2828, PA2843, PA2943, PA3004, PA3116, PA3169, PA3174,
PA3175, PA3327, PA3356, PA3416, PA3459, PA3506, PA3602, PA3659, PA3667, PA3844, PA4180, PA4350, PA4401, PA4715, PA4724, PA4796, PA4836, PA4939, PA4960, PA4983, PA5079, PA5084, PA5093, PA5106, PA5184,
PA5326, PA5390, PA5508, PA5522, PA5547, pabB, pabC, panD, pchF, pheA, pheC, pheS, pheT, phhA, phhR, phnA, phnB, phzC1, phzE1, phzH, proA, proB, proC, proS, putA,
pvdD, pvdJ, pvdL, sahH, sdaA, sdaB, selA, selD, serA, serC, serS, speA, spuA, spuB, spuI, thrB, thrH, thrS, trpA, trpB, trpC, trpD, trpE, trpF, trpG,
trpS, tyrS1, tyrS2, valS
